Organism: Homo sapiens
Source: Harmonizome dataset DisGeNET Gene-Disease Associations
Set type: disease
Association: gene-disease associations curated from genetic association studies
Measurement: genetic association by data aggregation from genome-wide association and other genetic association studies

Genes (49):
- ANGPT2 (angiopoietin 2)
- RHCE (Rh blood group CcEe antigens)
- CRH (corticotropin releasing hormone)
- IL2RA (interleukin 2 receptor subunit alpha)
- GCA (grancalcin)
- IL6 (interleukin 6)
- PIK3CD (phosphatidylinositol-4,5-bisphosphate 3-kinase catalytic subunit delta)
- ACR (acrosin)
- FIP1L1 (factor interacting with PAPOLA and CPSF1)
- TNF (tumor necrosis factor)
- KRT15 (keratin 15)
- PDCD1 (programmed cell death 1)
- CCR5 (C-C motif chemokine receptor 5)
- MBL2 (mannose binding lectin 2)
- HLA-DRB1 (major histocompatibility complex, class II, DR beta 1)
- ISG20 (interferon stimulated exonuclease gene 20)
- IL1RN (interleukin 1 receptor antagonist)
- HLA-DQA1 (major histocompatibility complex, class II, DQ alpha 1)
- KLRK1 (killer cell lectin like receptor K1)
- RBM45 (RNA binding motif protein 45)
- IL1B (interleukin 1 beta)
- ALB (albumin)
- TLR4 (toll like receptor 4)
- ICAM1 (intercellular adhesion molecule 1)
- CRP (C-reactive protein)
- TSBP1 (testis expressed basic protein 1)
- KLRC4-KLRK1 (KLRC4-KLRK1 readthrough)
- IL6R (interleukin 6 receptor)
- MX1 (MX dynamin like GTPase 1)
- IL4 (interleukin 4)
- HLA-DQB1 (major histocompatibility complex, class II, DQ beta 1)
- ESR1 (estrogen receptor 1)
- IL1A (interleukin 1 alpha)
- PTX3 (pentraxin 3)
- HLA-A (major histocompatibility complex, class I, A)
- TRAF6 (TNF receptor associated factor 6)
- PTPN22 (protein tyrosine phosphatase non-receptor type 22)
- PIK3CG (phosphatidylinositol-4,5-bisphosphate 3-kinase catalytic subunit gamma)
- PIK3CA (phosphatidylinositol-4,5-bisphosphate 3-kinase catalytic subunit alpha)
- SOST (sclerostin)
- IL10 (interleukin 10)
- CCL5 (C-C motif chemokine ligand 5)
- SMUG1 (single-strand-selective monofunctional uracil-DNA glycosylase 1)
- PIK3CB (phosphatidylinositol-4,5-bisphosphate 3-kinase catalytic subunit beta)
- CD274 (CD274 molecule)
- NOS3 (nitric oxide synthase 3)
- IL32 (interleukin 32)
- IFNG (interferon gamma)
- NFKB1 (nuclear factor kappa B subunit 1)

Set: Polymyalgia Rheumatica
Link: https://www.disgenet.org/browser/0/1/0/C0032533
